Organism: Homo sapiens
Source: Rat Genome Database Pathway Ontology annotations
Evidence codes: ISO sequence orthology; TAS traceable author statement

Genes annotated directly (4):
- SLC22A2 (solute carrier family 22 member 2): TAS PMID:24278698
- SLC22A4 (solute carrier family 22 member 4): TAS PMID:24278698
- SLC31A1 (solute carrier family 31 member 1): TAS PMID:24278698; ISO PMID:23123662
- SLC47A1 (solute carrier family 47 member 1): TAS PMID:24278698

Pathway: cisplatin response pathway
A pathway triggered by exposure to cisplatin, a widely used and very potent anti-cancer platinum containing drug. It is also the one with the most toxic side effects. Nephorotoxicity and ototoxicity are among the primary toxic side effects.
Identifier: PW:0001510
Parent terms: is a platinum (Pt) containing drug response pathway
